GO term: regulation of collagen metabolic process
Species: Canis lupus familiaris
Database: Gene Ontology annotations
Description: Any process that modulates the frequency, rate or extent of the chemical reactions and pathways resulting in the metabolism of collagen, any of a group of fibrous proteins of very high tensile strength that form the main component of connective tissue in animals.
Identifier: GO:0010712
Synonyms: regulation of collagen metabolism
Parent terms: is a regulation of metabolic process
Regulates: regulates collagen metabolic process
Child terms with annotated genes: regulation of collagen catabolic process (2); negative regulation of collagen metabolic process (2); positive regulation of collagen metabolic process (10); regulation of collagen biosynthetic process (11)
Aspect: biological process
Evidence codes: IEA electronic annotation

Genes annotated directly (1):
- MFAP4 (microfibril associated protein 4): involved in, IEA

Further genes annotated to more specific terms (13):
TGFB3 SERPINF2 FAP BMP4 IL6 F2 EMILIN1 F2R SUCO TGFB1 LARP6 CREB3L1 VSIR
